Organism: Rattus norvegicus
Source: Gene Ontology annotations
Aspect: molecular function
Evidence codes: IEA electronic annotation; ISO sequence orthology

Genes annotated directly (3):
- Lpcat3 (lysophosphatidylcholine acyltransferase 3): enables, IEA
- Lpcat4 (lysophosphatidylcholine acyltransferase 4): enables, ISO
- Mboat2: enables, IEA

GO term: 1-alkenylglycerophosphoethanolamine O-acyltransferase activity
Catalysis of the reaction: 1-alkenylglycerophosphoethanolamine + acyl-CoA = 1-alkenyl-2-acyl-glycerophosphoethanolamine + CoA.
Identifier: GO:0047166
Parent terms: is a acyltransferase activity, transferring groups other than amino-acyl groups
